Transcription factor: ZNF79 (zinc finger protein 79)
Species: Homo sapiens
Database: ChEA3 tissue library, cervix
Content: genes co-expressed with the factor in samples of this tissue

Co-expressed genes (300):
BTBD18, H4C15, NUP210L, AC012314.19, PTGDR2, SEBOX, WDR38, KCNJ12, MYL6BP1, CHRNG, CYCSP2, RP11-63K6.1, FAM86B3P, DOC2GP, RP13-488H8.1, RP13-122B23.9, ST7L, ZSCAN25, KCNJ18, RP11-5P18.1, RP11-745A24.1, CIMAP1A, RP11-98D18.7, AC073063.10, MTND1P9,
RP11-744K17.8, STK16, RP11-697E2.6, PABPC1P1, TUBB1, TMOD4, ZMYND19P1, RPL7AP65, MED9, RP11-757C15.4, NIFKP9, NENFP1, ZNF530, ZKSCAN5, THRSP, RPL31P47, FTLP8, CLDN19, TSSK4, LINC03040, PARP8, RP3-522J7.5, CH17-38B12.4, GARIN5B, CYREN,
ZC3H12A, ELOCP28, CTC-571O20.1, DNM1P38, AC109631.1, DYNAP, CTD-2623H2.7, AC073072.1, H1-12P, RP11-779O18.2, RP11-1109M24.12, SLC2A3P4, H4C7, AL365181.1, RP11-548K12.4, MYRF, SLC10A1, BEST1, RPL29P2, LL0XNC01-138C3.2, RP1-128O3.5, RP11-474L11.5, GABPB1, CATSPERH, AP000662.9,
CTD-2301A4.1, RP11-203M5.6, MARCHF10, SNX32, CRIPTOP7, DPRXP1, AP001187.11, HMBS, H2BC16P, RP11-1017G21.3, SYS1, ALG1L13P, MOCS3, RPL7P30, RP11-200A13.3, RP11-505K9.3, EPB42, AC138744.2, CAND2, RP11-430L17.1, ICE2P1, HIGD1AP13, BRF2, SH2D2A, KLF4P1,
AC004980.7, RP11-680G24.4, RP11-22C8.1, TMEM95, RP1-261D10.1, ZNF263, MTND5P28, AC242988.1, GPR61, TGIF1, RP11-71H17.1, DNAJB12, RP11-478H13.4, AC010522.1, RHOQP1, GARIN4, IFITM9P, RPS26P43, RP11-792A8.3, PRR3, SENP3-EIF4A1, CTC-308K20.4, B3GALT4, AC019206.1, PDE12,
RPL29P14, ANKRD53, RP11-333E13.2, MCTS2, TTLL13, BEST4, SPRYD4, ADAM24P, DNAJC30, CTC-370J7.1, ZNF394, SLA2, RP11-408I18.9, DQX1, RP11-613C6.4, RP11-760D2.12, RPS20P21, TMPOP2, LARP1P1, RRP8, OR8B9P, ZNF408, RBM4, RPL31P52, SLC25A44,
ABCA17P, SURF1, EGR1, TP53TG5, RP11-392O18.2, PPP1R1B, MRPS10P1, CTD-2522B17.8, MRPL53P1, NUCLEOLINP1, RP11-109P14.8, METTL23, PEX12, ARPC5L, ABLIM2, RP11-480D4.4, KRT18P31, TPI1P2, RAB41, RPL3L, ATP6V0A4, RP11-260A9.1, CTD-2320J21.1, RP11-479I16.2, TEX22,
ZNF576, CRIPTOP2, RP11-305E17.4, HASPIN, RP11-779O18.4, C10orf55, RPL27P12, RP11-667M19.4, ASTL, PPIHP1, ABHD14A-ACY1, H2BC20P, SPATA31H1, NOP16, MED26, ATP4A, GGCX, CH17-53B9.4, ING1, ARC, P2RX5-TAX1BP3, C21orf58, RPL31P60, PCP2, RP11-466G12.3,
SMG8, ARL10, PRSS12, RPL7P42, TSGA10IP, RP11-677M14.6, WDR55, RPL23AP30, HNRNPA3P9, SSR4P1, ATP6V0E1P1, LNP1, IRF1, TPH2, POTEH, NTRK1, RBM15B, RP11-574K11.27, TUBB8P1, RP11-173M1.5, MLLT11, SUPT4H1P1, TULP1, TIMM10B, GNB3,
LTO1, DUSP1, TTC21A, LEAP2, RP11-244E17.1, SLC35G6, TRIM11, RPS15AP11, AC090958.1, TMT1AP1, RP11-789L4.1, NPM1P19, ACSM6, TTLL9, PMS2CL, KLB, LEKR1, OR7E18P, RP11-434D2.9, TOB2P1, GGNBP1, TSSK6, LL0XNC01-39B3.1, ZNF8-ERVK3-1, FBXL12,
VPS33B, MYT1L, ANKLE1, AQP2, C2orf42, RP11-793H13.10, AL358852.1, EIF1AD, ADGRF3, TRDN, ZNF304, C20orf144, RP11-864G5.7, RIBC1, DIS3L2P1, NKIRAS2, RP11-548K12.6, ZNF7, TLCD1, FOXL1, CREB3L4, KYNUP2, RP11-745A24.3, MXD3, AC083855.5,
ARFGAP2, H4C10P, SMIM12, HSPA8P3, MCMDC2, RP11-109N23.5, DNM1P34, TIGD6, AIFM3, ELP6, KCNN2, SLC39A2, SPEF1, COX19, COMMD5, C12orf76, PTCD1, NIT1, TCTA, ATG101, RP11-172F4.2, RP11-539E17.3, CHTOP, ERVFRD-1, PXYLP1
